PMC6685594 F4
Homo sapiens, Enrichr library PFOCR Pathways 2023

Study: PMC6685594
Set type: genes read from a pathway figure of a published paper
Resource: https://pfocr.wikipathways.org/

Genes (12):
BAX, DNMT1, EGFR, HOXA1, IGF1R, MCL1, MTOR, SOX9, STAT3, TGFA, ULK1, WIF1
